Organism: Rattus norvegicus
Source: Gene Ontology annotations
Aspect: biological process
Evidence codes: IEA electronic annotation; ISO sequence orthology

Genes annotated directly (2):
- Angptl3 (angiopoietin-like 3): involved in, IEA; ISO
- Angptl4 (angiopoietin-like 4): involved in, IEA; ISO

Further genes annotated to more specific terms (1):
- Gpihbp1 (glycosylphosphatidylinositol anchored high density lipoprotein binding protein 1)

GO term: regulation of chylomicron remodeling
Any process that modulates the rate, frequency, or extent of chylomicron remodeling. Chylomicron remodeling is the acquisition, loss or modification of a protein or lipid within a chylomicron, including the hydrolysis of triglyceride by lipoprotein lipase and the subsequent loss of free fatty acid.
Identifier: GO:0090318
Synonyms: regulation of chylomicron remodelling
Parent terms: is a regulation of cellular component organization; is a regulation of multicellular organismal process
Regulates: regulates chylomicron remodeling
Child terms with annotated genes: positive regulation of chylomicron remodeling (1)
